Transcription factor: EN2 (engrailed homeobox 2)
Species: Homo sapiens
Database: ChEA3 tissue library, cervix
Content: genes co-expressed with the factor in samples of this tissue

Co-expressed genes (300):
UBE2QL1, ZDHHC22, FTOP1, HMGB1P41, RP11-1060J15.5, CLEC4F, HMGB1P9, ACTR3P2, AC005019.2, RP11-213G2.5, PCMTD1P2, NIFKP2, ARF4P1, ZNF209P, RP11-348M3.2, CTD-3066C23.1, RPL10AP5, UPK3A, RPL23AP63, RPS6P2, LOXHD1, RPS11P7, FTLP5, RPS15AP17, RPL23AP22,
H3P12, MYL6P5, FABP5P11, RP11-94D20.1, RP11-5P22.1, RP11-63E16.1, RPL12P26, RPL32P31, CNOT6LP1, OR2C1, CTA-440B3.1, RP11-110J1.2, SULT6B1, RPL15P20, RPL12P27, EIF2S2P2, EEF1B2P1, RPS3AP24, RP11-1036F1.1, UQCRFS1P2, RPL12P29, SLC25A5P5, RP11-665C16.1, CAP1P2, ZNF807P,
PLA2G5, AC104843.3, FO538757.2, ANP32AP1, RP11-397P13.7, RPS26P3, NPM1P30, RP3-375P9.2, RP11-353H3.1, RPS7P3, NOC2LP2, OSR1, HSPA8P9, TMEM210, RP11-841C19.1, UQCRBP1, DDX11L9, RP11-129B9.1, ZFY, TRIM71, AC007899.3, AL353662.1, RP11-6C10.1, RP11-458I7.1, LRRC39,
RP11-570G20.1, RP3-340H11.2, RP11-331F4.4, RP11-365H23.1, ARHGAP6, RPSAP21, PSMB3P2, RP13-926M18.1, RPL11P5, RPL6P12, AC006539.2, ZNF441, RPL6P30, RP11-159H3.1, RP5-1068B5.1, VRTN, RP3-334F4.2, SLC6A4, TM4SF5, TFF2, RPL12P19, RP11-334L9.1, RP11-1396O13.2, HPGDS, ITGB7,
RPL7P25, RP11-697N18.1, HTATSF1P2, TNFSF18, CENPS-CORT, CD207, SEZ6, RP11-371E8.4, KBTBD3, RPL30P14, BORCS7, IL22RA2, RP11-715J22.1, OR4A14P, RGN, CDNF, RPS15AP12, PTMAP1, SLC9B1, CTA-85E5.6, RP11-259F16.3, RP11-3K24.3, RP11-558O12.1, HYAL4, RP11-356O24.1,
NCR1, RP11-849F2.10, CTD-2192J16.20, MTM1, RP11-323I15.2, CYP7A1, RPS4XP14, ZMYND15, TBC1D19, AC073900.4, CTLA4, MT1L, GAPDHP14, PYHIN1, HOPX, CTD-2410N18.1, PTMAP3, RPL21P123, RP11-296O14.1, EEF1DP3, XPA, RP11-64K12.1, TRPM6, ERMN, RP11-346C16.4,
SEC14L3, CCL19, ZNF157, RPL6P25, RPS7P10, VWC2, KRT26, TNFRSF8, RPL36AP41, TMEM273, SH2D3C, RP11-488C13.1, RP11-8J23.1, RP5-994D16.12, EBI3, P2RY10, SLC5A2, NAT1, ATG4A, GNGT2, RGPD1, KLHL20, CATSPER1, DUSP18, RSPH4A,
GSPT2, RP11-12A2.1, AC074141.1, CTD-3105H18.14, CD244, MAB21L2, SLC5A12, RP11-219I21.1, APOBEC3H, RP11-722G7.1, ADTRP, RPL6P21, MUC15, ZNF577, RP11-58A11.2, FCRL3, HAUS1, DPP10, TAF9BP1, CCR2, SEPTIN7P9, ANKRD7, SLC4A8, TPO, CNEP1R1,
RP4-765C7.2, ZNF425, ERV3-1, RFTN1P1, RPL21P8, ST6GALNAC3, P2RY14, ACOT4, RPL6, RP11-165H4.2, SLC24A2, RASGRP2, SLC10A7, ZNF136, APOF, CDIN1, FMO9P, RPL7AP60, RP11-290L7.5, TPK1, ZNF484, BLNK, KCNAB1, RP11-382N13.1, IRF4,
YIPF1, SHLD2P1, MPHOSPH6, RNF7, ETFRF1, ADPRM, AL590235.1, TXLNGY, FLJ42102, TTPA, MAP1LC3B2, TMSB4X, SPATA31A7, OR13I1P, SCTR, RP11-7D5.2, SDS, RP11-3K24.1, RP11-805L22.2, HACD4, CEACAM3, TMSB4Y, LRCH1, RP11-452K12.6, AC010677.5,
AGBL4, ZNF221, C16orf89, TTYH2, FUCA1, IL23A, RP11-214O14.1, FLG2, LRRC49, RP11-435F17.1, CHN1, TMSB15B, CA13, CHGB, RPL34P34, ASGR2, XKR6, CTD-2179L22.1, HLA-DQA2, CD300LG, TEKT2, RPL3P7, HMGB1P3, ARMCX1, RTBDN,
N4BP2L1, MMP10, RP11-313E4.1, FMO1, CCDC146, RPL23AP48, MIA, EFCAB10, RP9, CABP1, TBX5, RP11-561B11.1, ZNF25, CD1E, PAQR8, RP11-209A2.1, TSNAX, RP11-416L21.1, ZFP37, HNRNPA1P3, FAHD2CP, RP11-274E7.2, VILL, RNF214, RP11-1072N2.2
